GO term: propionyl-CoA biosynthetic process
Species: Sus scrofa
Database: Gene Ontology annotations
Description: The chemical reactions and pathways resulting in the formation of propionyl-CoA.
Identifier: GO:1902860
Synonyms: propionyl-CoA anabolism; propionyl-CoA biosynthesis; propionyl-CoA formation; propionyl-CoA synthesis
Parent terms: is a fatty-acyl-CoA biosynthetic process; is a propionyl-CoA metabolic process
Aspect: biological process
Evidence codes: IEA electronic annotation

Genes annotated directly (1):
- ACAT1 (acetyl-CoA acetyltransferase 1): involved in, IEA
